diphthamide deficiency syndrome 1
Caenorhabditis elegans, Alliance of Genome Resources disease annotations

A diphthamide deficiency syndrome that has material basis in homozygous or compound heterozygous mutation in the DPH1 gene on chromosome 17p13.3.

Identifier: DOID:0070477
Synonyms: DEDSSH1; developmental delay with short stature, dysmorphic facial features, and sparse hair 1; developmental delay with short stature, dysmorphic features, and sparse hair; DPH1-RELATED CONDITION; DPH1 syndrome; Loucks-Innes syndrome
Parent terms: is a diphthamide deficiency syndrome; is a syndrome; is a Growth Disorders; is a Psychomotor Disorders; is a Craniofacial Abnormalities
Evidence codes: IEA electronic annotation

Associated genes (1):
- dph-1 (2-(3-amino-3-carboxypropyl)histidine synthase subunit 1): implicated via orthology, IEA based on DPH1 (Hsa), Dph1 (Mmu)
